Organism: Homo sapiens
Source: Enrichr library BioPlex 2017
Set type: proteins that physically interact with the named protein or belong to its complex
Resource: http://bioplex.hms.harvard.edu/

Genes (16):
BCOR, CCT2, CEP164, DISC1, EIF4E2, GLI3, HDAC3, HELZ, KRABD3, PRR14, PRRC2A, SIPA1L2, SMYD2, TUBB1, USP54, ZNF318

Gene list: CELA1
